# Rho protein signal transduction

Organism: Drosophila melanogaster
Source: Gene Ontology annotations
Aspect: biological process
Evidence codes: IBA biological aspect of ancestor; IDA direct assay; IEA electronic annotation; IGI genetic interaction; IPI physical interaction; ISM sequence model; ISS sequence or structural similarity

An intracellular signaling cassette in which a small monomeric GTPase of the Rho subfamily relays a signal.

Genes annotated directly (19):
- alpha-Catr (alpha-catenin related): involved in, IEA; IBA
- aru (arouser): involved in, IBA
- Cdc42 (Cell division cycle 42): involved in, IGI with Zir PMID:22634526
- CG8907 (uncharacterized protein): involved in, IBA
- cta (concertina): involved in, IEA; IBA
- cv-c (crossveinless c): involved in, IGI with Rac1, Rac2, Rho1 PMID:15843408
- Graf (GTPase regulator associated with FAK): involved in, ISM
- Miro (Mitochondrial Rho): involved in, IEA
- Mtl (Mig-2-like): involved in, ISS
- Rac2 (Rac2): involved in, IGI with Zir PMID:22634526
- RacGAP84C (Rac GTPase activating protein at 84C): involved in, IDA PMID:11468292; IBA
- RhoGAP100F (Rho GTPase activating protein at 100F): involved in, ISM
- RhoGAP19D (Rho GTPase activating protein at 19D): involved in, ISS
- RhoGAP68F (Rho GTPase activating protein at 68F): involved in, IDA PMID:16609869; IDA PMID:22110359
- RhoGAP71E (Rho GTPase activating protein at 71E): involved in, ISS
- RhoGAPp190 (Rho GTPase activating protein p190): involved in, IGI with Rho1 PMID:11672527; IBA
- RhoGDI (RhoGDI): involved in, IEA; IBA
- Rok (Rho kinase): involved in, IPI with Rho1 PMID:10570971; IBA; IEA
- tum (tumbleweed): involved in, IGI with vn PMID:11076763; IGI with aos PMID:11076763; IGI with rho PMID:11076763; IGI with Pak PMID:11076763; 1 more

Identifier: GO:0007266
Synonyms: Rho mediated signal transduction
Parent terms: is a small GTPase-mediated signal transduction
